Relations of Homo sapiens CACNA1S in MSigDB transcription factor motif sets, through Pathway Commons

CACNA1S has its expression controlled by HOXA4; MEIS1; PITX2; PPARA; REPIN1.